Phenotype: increased Harderian gland tumor incidence
Species: Mus musculus
Database: Mouse Genome Informatics, Mammalian Phenotype annotations of single-gene genotypes
Description: greater than the expected number of neoplams in the Harderian gland, usually in the form of a distinct mass, in a specific population in a given time period
Identifier: MP:0012437
Synonyms: increased Harderian gland tumour incidence
Parent terms: is a abnormal Harderian gland morphology; is a increased gland tumor incidence
Child terms with annotated genes: increased Harderian gland adenoma incidence (4); increased Harderian gland adenocarcinoma incidence (1)

Genes whose perturbation gives this phenotype (1):
- Helq (helicase, POLQ-like): Helq<Gt(RRF112)Byg>/Helq<+> PMID:24005329; Helq<Gt(RRF112)Byg>/Helq<Gt(RRF112)Byg> PMID:24005329

Further genes annotated to more specific terms (5):
Atad5, Brip1, Ing2, Pinx1, Tbrg1
